Cell type: Stem cell, Deciduous tooth
Species: Homo sapiens
Database: CellMarker 2.0
Cell Ontology: CL:0000034
Papers: Isolation and characterization of human dental pulp stem/stromal cells from nonextracted crown-fractured teeth requiring root canal therapy. Journal of endodontics 2009 (PMID 19410081) | Basic Fibroblast Growth Factor Regulates REX1 Expression Via IL-6 In Stem Cells Isolated From Human Exfoliated Deciduous Teeth. Journal of cellular biochemistry 2016 (PMID 27883224)
Tissue: Deciduous tooth
Condition: normal

Marker genes (5):
- CD44 (CD44 molecule (IN blood group)): experiment (PMID 27883224)
- ENG (endoglin): experiment (PMID 19410081, 27883224)
- ITGB1 (integrin subunit beta 1): reported as CD29; experiment (PMID 19410081)
- NT5E (5'-nucleotidase ecto): reported as CD73; experiment (PMID 27883224)
- THY1 (Thy-1 cell surface antigen): reported as CD90; experiment (PMID 19410081, 27883224)
